mitochondrial membrane organization (GO:0007006)
Saccharomyces cerevisiae, YeastEnrichr library GO Biological Process 2018

Set type: genes annotated to a Gene Ontology biological process

Genes (14):
AIM24, SAR1, CRD1, TIM50, MBA1, TAZ1, PHB1, YLH47, AAC1, MDM38, SHE9, PET9, CYC2, AAC3
